ZNF831 (zinc finger protein 831)
Homo sapiens, ChEA3 tissue library, lymphatic

Content: genes co-expressed with the factor in samples of this tissue

Co-expressed genes (300):
PIK3IP1, PARP8, RP13-93L13.1, NLRP1, PBX4, PTGER4, RNF166, RUNX3, RTP5, ZFP36L2, PNMA3, JMJD7-PLA2G4B, CALY, RP11-686D22.10, HLA-F, CACNA1I, TSC22D3, ASTL, TRAV3, CNOT6L, ITK, TNFAIP3, HECA, VPS37B, RASA4CP,
DUSP2, BTN3A1, TMEM71, DIP2A, WNT10B, AGAP2, TBX21, CCDC88C, GPRIN3, CRYBG1, FTH1P22, SLAMF6, PCNX2, BTG1, SFI1, PRDM1, ATG2A, TRAF1, RNF19A, FCHSD1, CST7, PIK3R1, TNFSF8, TRBV10-1, RASAL3,
ARL4C, RP11-475C16.1, CXCR4, SYTL3, WNT1, PSTPIP1, RP11-779O18.2, FYN, ZDHHC20P1, STX16-NPEPL1, TSPYL2, TRAV4, SEMA4D, GPR155, GZMM, CASP8, TRAV35, RASA3, BTN3A3, UBASH3A, TRAV14DV4, ZNF80, PBXIP1, PDCD1, TMEM63A,
ACSL6, CD7, CASP1P2, TRAV27, IRAK4, SIGLEC18P, HCG4P11, ORAI1, PLCH2, SUN2, TSEN54, ARAP2, FAM78A, U82670.9, CDC42SE1, TPT1P7, SYNGAP1, SARAF, KIF21B, HCG4, GIPR, SIGIRR, TAGAP, IFFO2, KRT17P8,
EMB, ISG20, HELB, RGPD2, ZFYVE28, IL10RA, ZBTB40, RP11-1094M14.8, SPOCK2, CLUHP3, TRBV6-3, BICD1P1, TRBV6-8, MYBL1, ZAP70, DEF6, NLRP3, ZDHHC18, ZNF862, MECP2, DTHD1, AC241585.1, SGSM2, NTNG2, DENND1C,
LEPROTL1, TXNIP, TRBV2, CDKN1B, TRBV7-9, OSBPL7, ANKRD13D, CD5, DNAH1, ANKK1, TRAV24, ITGAL, PIANP, MATK, AP000347.2, AC004985.12, JAK3, SMIM35, DPEP2, BRD1, AC093162.5, CD6, TTC16, CD69, CLIP4,
PPP1R15B, EOLA1, CYLD, ANO9, ERCC5, CLK1, LPIN2, AREG, KAT2B, RP1-34B20.4, NSMCE3, CCL5, RASA2, PATL2, ITPRIPL1, ZNF548, TRAV8-4, NBPF8, KHNYN, EEIG1, RFPL2, C17orf107, GZMK, NKTR, MLLT6,
PIP4K2A, BTG1P1, GFI1, JUND, PPP2R5C, RGS1, EZH1, NTN5, RORA, PHF12, PHF1, LIME1, CBX3P2, LPAR2, RP11-114H7.1, SMAP2, LINS1, ABHD17A, TULP2, TRAV6, AKNA, PPP2R2B, ANXA2R, ARHGAP45, IL7R,
ZBTB25, TTC39B, MCL1, RRN3P1, TRIM39, ARHGEF1, TRAV20, CCNH, RP11-274B21.3, ZNF394, PLCXD2, CNNM3, GRM2, ERN1, TRAV12-3, RSRP1, DEDD2, CYTH1, ABCC1, IQGAP2, RNF125, SOCS1, TC2N, SLFN14, CD28,
CYP2R1, ARID5A, KRTAP16-1, ZNF767P, CTB-127M13.1, TRAV17, WIPF1, ZNF276, PCNX1, TRBV7-8, ETS1, SLC7A5, RNF44, SLC35E2B, TRAV29DV5, ENTPD4, CCL3L3, FMNL1, PFKFB3, GALNT12, TRBV23-1, NLRC5, RGCC, ATP1A3, TRBV19,
COLGALT2, TIGIT, TRMO, EDARADD, EVI2A, RPL4P1, GOLGA2P5, RPS2P5, PDE3B, RINL, TRAPPC10, BICDL1, ADGRE5, TRIM62, TRAV19, ERMN, TEKTIP1, GOLGA7B, C2CD2L, P2RY8, CEP120, HSPE1P18, TRAV25, IL2, PLA2G4B,
HERPUD2, CC2D1B, RPL31P47, HPCAL4, TRBV6-4, TMC8, PITPNC1, CCR4, PRKXP1, TRBV25-1, CCDC66, NRBF2P2, IKZF5, TRAV1-2, ZNF331, CROCCP1, RP11-641C17.2, DGKQ, U82671.8, TATDN2, FCRL6, GABPB1, USP36, TRAV12-2, GPR171
